# Cutaneous lupus erythematosus

Organism: Homo sapiens
Source: Enrichr library Rare Diseases AutoRIF ARCHS4 Predictions
Set type: genes associated with a disease
Resource: https://amp.pharm.mssm.edu/geneshot/

Genes (200):
DOCK2, RHOG, PPM1M, NFKB2, LAP3, MVP, FCGRT, NCF1C, STX11, STAT6, RUNX3, MOB3C, WAS, HELZ2, ACSL1, GBP2, HLA-E, FURIN, ADORA2A, IRF5, DHX58, FMNL1, HCK, CTSZ, GPR84,
LCP1, RELB, NCKAP1L, PLCB2, TLR2, MAPKAPK2, C3AR1, CD274, AMPD3, SLAMF7, SQOR, ADGRE5, IFI30, IL6R, SIPA1, LCP2, IRF1, RPS6KA1, SH3BP1, HLA-A, PPP1R18, CSF2RB, TNFAIP2, CTSS, PSAP,
NLRC5, PTAFR, LILRB4, TRAF1, NINJ1, ELF4, STK40, CYBB, PLEKHO2, SIRPA, RNF19B, ELL, NFKBIE, PLAUR, ADGRE2, ANXA11, MPEG1, LAPTM5, PLEKHO1, NFKB1, SPI1, UNC93B1, ADA2, TNFRSF1B, CSK,
PILRA, CD53, SUN2, CYTH1, MGAT1, CEBPB, NCF1, PTPN6, SMAP2, VASP, CYBA, RAPGEF1, AP5B1, SBNO2, CCR1, SLC15A3, ARRB2, LSP1, TAP1, LILRB1, THEMIS2, ARHGAP30, MAN2B1, CD4, GRN,
TYROBP, CD68, APBB1IP, HLA-B, PRKCD, LITAF, TMEM127, CD40, GRK2, KCNQ1, ARHGAP27, TNFRSF14, TGFB1, AKNA, IL17RA, MYD88, IFNGR2, TCIRG1, IL10RA, SLC43A2, TBXAS1, HLA-DRB1, STXBP2, OAS1, LGALS9,
NPL, EHBP1L1, PARP12, MYO9B, ARHGEF1, MX2, AOAH, SIGLEC1, OAS2, ARPC1B, TOM1, MYO1G, KLF13, STAT5A, ADCY7, NCF2, CD86, WIPF1, IRF7, ARAP1, TYMP, CD14, TRIM25, FCER1G, GPR132,
IRF9, NCF1B, CD163, RASSF5, CD48, NOD2, TLR8, PIK3R5, TNIP1, OGFR, SECTM1, CSF1R, APOL3, ARHGAP45, TFEB, TICAM1, APOBR, ITGAX, GNAI2, EMILIN2, GPSM3, C5AR1, LILRA6, HCLS1, PIK3AP1,
FERMT3, LILRB3, EHD1, PARP10, ICAM1, CYTH4, GMIP, BCL3, CCR5, RIN3, ZC3H12A, FCGR2B, IL4R, CORO1A, LYN, LILRB2, OSCAR, C1QC, ARHGAP4, FGR, ADAM8, SIGLEC9, VAV1, EFHD2, CTSH
